# positive regulation of protein kinase activity

Organism: Rattus norvegicus
Source: Gene Ontology annotations
Aspect: biological process
Evidence codes: IDA direct assay; IMP mutant phenotype; ISS sequence or structural similarity

Any process that activates or increases the frequency, rate or extent of protein kinase activity.

Genes annotated directly (4):
- Adcyap1 (adenylate cyclase activating polypeptide 1): involved in, IDA PMID:23800469
- Gas6 (growth arrest specific 6): involved in, ISS (has input UniProtKB:P30530)
- Rap1a (RAP1A, member of RAS oncogene family): involved in, IMP PMID:17724123
- Rapgef2 (Rap guanine nucleotide exchange factor 2): involved in, IMP PMID:17724123; ISS

Genes annotated directly: involved in, ISS (7):
Cacul1 Ereg Jtb Ptk2b Als2 Tab2 Reln

Further genes annotated to more specific terms (24):
Adcy8 Akap13 C1qtnf9 Ceacam1 Cib1 Fgd4 Fgf1 Hmga2 Jak2 Lep Map3k7 Mt3 Nrg1 Pdcd10 Pdgfb Pdgfrb Ppia Ppial4d Psmd10 Rhoa Spdya Srcin1 Stk11 Strada

Identifier: GO:0045860
Synonyms: up regulation of protein kinase activity; up-regulation of protein kinase activity; upregulation of protein kinase activity
Parent terms: is a positive regulation of protein phosphorylation; is a positive regulation of kinase activity; is a regulation of protein kinase activity
Child terms with annotated genes: activation of protein kinase activity (11); positive regulation of protein tyrosine kinase activity (1); positive regulation of protein serine/threonine kinase activity (14); positive regulation of cyclin-dependent protein kinase activity (2)
